# optic atrophy 3

Organism: Xenopus tropicalis
Source: Alliance of Genome Resources disease annotations
Evidence codes: IEA electronic annotation

An optic atrophy characterized by optic atrophy and cataract that has material basis in heterozygous mutation in the OPA3 gene on chromosome 19q13.32.

Associated genes (1):
- opa3 (optic atrophy 3 (autosomal recessive, with chorea and spastic paraplegia)): implicated via orthology, IEA based on OPA3 (Hsa)

Identifier: DOID:0111433
Synonyms: ADOAC; autosomal dominant optic atrophy type 3; OPA3; OPA3, autosomal dominant; optic atrophy 3, autosomal dominant; optic atrophy 3 with cataract
Parent terms: is a autosomal dominant disease; is a cataract; is a Hereditary Optic Atrophies
